Set: Breast adenocarcinoma
Species: Homo sapiens
Database: Enrichr library DisGeNET
Set type: genes associated with a disease
Resource: https://www.disgenet.org

Genes (167):
WASF3 LILRB1 SMARCD1 STAT3 FGF4 PIK3CA CRK NOTCH1 ABCB1 KCNH8 RNF19A GATA3 PKD1 DDT BARD1 KRT19 ERBB3 MCL1 NOTCH2 ESR2 SLC2A1 FOXA1 CCN5 HRAS VDR
KDR ATM BRIP1 LGALS1 PAEP TGFB1 ANKRD1 SLC12A9 TP53 AR MINDY3 MDM2 TBL1Y BRAF FLT1 CAV1 GABARAPL1 IDH1 PTPN6 DNLZ AIMP2 ESR1 PTGS2 BIRC5 KCNH4
MMP9 CASP7 ACSBG1 NUDT18 BRCA2 AKT1 PTEN ARID1A POU1F1 ERBB4 CASP8 GRAP2 MME MAP1LC3B MAPK14 EPHA2 RUNX2 MT-CO2 FGF3 HPSE TGFBR2 CAV2 FGFR1 MAP2K4 CYP1A1
LOC400499 RASSF1 KRT5 HERC2 MAP3K13 EGR1 HK2 MGMT GPX1 TBC1D9 TBL1X FNBP1L MTA1 BCL2 TRBV20OR9-2 MAPK1 IRF9 NR0B2 KRAS HSP90AA1 BTK IL2 AKT2 CDH1 MMP14
NCOR1 SMAD4 CA8 INPP4B ELK1 SELENOP BTC MMP17 PDPK1 RAPH1 MDD2 ROR1 LSM10 KCNA3 TNFSF10 GJA1 MIR21 EPCAM TFF1 POLDIP2 SEMA6B PALB2 VEGFA HPGDS PIK3CB
TUBB P2RX5 GCLC SLC2A13 TNFRSF11A UGCG CDKN1A BAX SERPINE1 SLC20A1 CDKN1B NQO1 EGF SDC4 RAG1 NR5A2 ERBB2 CD36 TNF HIF1A SMUG1 BAP1 PRL BRCA1 BECN1
HSPB1 ABCG2 IGF1 KLF4 MTHFR TRPV6 CHEK2 KCNH1 BACH1 PBRM1 ARID1B AHSA1 ALDH3A1 TBX3 RB1 EP300 EPHB6
